AVFR nucleus
Caenorhabditis elegans, WormBase anatomy annotations

nucleus of cell AVFR.

Identifier: WBbt:0008356
Parent terms: is a independent continuant; is a Nucleus; part of AVFR

Genes expressed here (1):
- pdfr-1 (Calcitonin receptor-like protein 1): WBPaper00041718
